Relations of Homo sapiens COX7A2L in curated interaction databases, through Pathway Commons

COX7A2L interacts with ACOT9 (BioGRID) [PMID 31536960]; ACTB (BioGRID) [PMID 31536960]; ADCY9 (BioGRID) [PMID 33961781]; ANKRD34C (BioGRID) [PMID 31536960]; ATP5F1B (BioGRID) [PMID 31536960]; ATP5F1C (BioGRID) [PMID 31536960]; ATP5MK (BioGRID) [PMID 31536960]; C15orf48 (BioGRID) [PMID 27499296]; CANX (BioGRID) [PMID 31536960]; CORO1C (BioGRID) [PMID 31536960]; COX4I1 (BioGRID) [PMID 31536960, 33961781, 34079125]; COX4I2 (BioGRID) [PMID 33961781]; COX5A (IntAct/BioGRID) [PMID 28514442, 33961781]; COX5B (BioGRID) [PMID 33961781]; COX6A1 (BioGRID) [PMID 33961781]; COX6B1 (BioGRID) [PMID 27499296]; COX6C (BioGRID) [PMID 31536960]; COX7A2 (BioGRID) [PMID 31536960]; COX7B2 (BioGRID) [PMID 33961781]; COX7C (BioGRID) [PMID 31536960, 33961781]; COX8A (BioGRID) [PMID 31536960]; CPQ (BioGRID) [PMID 33961781]; CYB5R3 (BioGRID) [PMID 31536960]; CYC1 (BioGRID) [PMID 31536960]; ELAVL1 (BioGRID) [PMID 19322201].
COX7A2L interacts with FFAR1 (BioGRID) [PMID 33961781]; FOXA1 (BioGRID) [PMID 30572598]; GNG5 (BioGRID) [PMID 31536960]; GPR34 (BioGRID) [PMID 33961781]; HADHA (BioGRID) [PMID 31536960]; HADHB (BioGRID) [PMID 31536960]; HNF4A (BIND) [PMID 14988562]; HSCB (IntAct/BioGRID) [PMID 28380382]; HSP90B1 (BioGRID) [PMID 31536960]; IMMP1L (IntAct/BioGRID) [PMID 31617661]; MAGEA11 (IntAct/BioGRID/HPRD) [PMID 16189514]; MAX (BIND) [PMID 12808131]; MGST1 (BioGRID) [PMID 31536960]; MGST3 (BioGRID) [PMID 31536960]; MT-CO2 (BioGRID) [PMID 31536960]; MTCH2 (BioGRID) [PMID 31536960]; MYC (BIND) [PMID 12808131]; MYL12A (BioGRID) [PMID 31536960]; NAT8B (BioGRID) [PMID 33961781]; NDUFA3 (BioGRID) [PMID 31536960]; NDUFA4 (BioGRID) [PMID 27499296]; NDUFA9 (BioGRID) [PMID 31536960]; NDUFS1 (BioGRID) [PMID 31536960]; NDUFS2 (BioGRID) [PMID 31536960]; NDUFS3 (BioGRID) [PMID 31536960].
COX7A2L interacts with NDUFS4 (IntAct/BioGRID) [PMID 24344204]; NDUFS5 (IntAct/BioGRID) [PMID 24344204, 31536960]; NDUFS7 (BioGRID) [PMID 31536960]; NDUFS8 (BioGRID) [PMID 31536960]; NDUFV1 (BioGRID) [PMID 31536960]; NIPSNAP1 (BioGRID) [PMID 31536960]; NIPSNAP2 (BioGRID) [PMID 31536960]; ONECUT1 (BIND) [PMID 14988562]; PDHA1 (BioGRID) [PMID 31536960]; PDHB (BioGRID) [PMID 31536960]; PHB1 (BioGRID) [PMID 31536960]; PHB2 (BioGRID) [PMID 31536960]; PTGES2 (BioGRID) [PMID 33961781]; RAB5IF (BioGRID) [PMID 31536960]; RAB7A (BioGRID) [PMID 31536960]; RMND1 (BioGRID) [PMID 32877691]; SCCPDH (BioGRID) [PMID 31536960]; SLC25A3 (BioGRID) [PMID 31536960]; TAF1 (BIND) [PMID 12808131]; TIMMDC1 (IntAct/BioGRID) [PMID 24344204]; TOMM22 (BioGRID) [PMID 31536960]; TOMM40 (BioGRID) [PMID 31536960]; TOMM5 (BioGRID) [PMID 31536960]; TRIM25 (BioGRID) [PMID 29117863]; U2AF2 (BioGRID) [PMID 22939629].
COX7A2L interacts with UQCR10 (BioGRID) [PMID 33961781]; UQCRB (IntAct/BioGRID) [PMID 26186194, 28514442, 33961781]; UQCRC1 (BioGRID) [PMID 31536960]; UQCRC2 (BioGRID) [PMID 31536960, 33961781]; UQCRFS1 (BioGRID) [PMID 33961781]; UQCRH (IntAct/BioGRID) [PMID 28514442, 33961781]; UQCRQ (IntAct/BioGRID) [PMID 28514442, 31536960, 33961781]; VDAC1 (BioGRID) [PMID 31536960]; VDAC2 (BioGRID) [PMID 31536960]; VDAC3 (BioGRID) [PMID 31536960]; ZNF782 (BioGRID) [PMID 31536960]; ZRANB1 (BioGRID) [PMID 35944360].